# ERF

Organism: Homo sapiens
Source: Enrichr library BioPlex 2017
Set type: proteins that physically interact with the named protein or belong to its complex
Resource: http://bioplex.hms.harvard.edu/

Genes (15):
- ANTXR1 (ANTXR cell adhesion molecule 1)
- AOC3 (amine oxidase copper containing 3)
- ASB3 (ankyrin repeat and SOCS box containing 3)
- CDC16 (cell division cycle 16)
- CSN1S1 (casein alpha s1)
- DCAF7 (DDB1 and CUL4 associated factor 7)
- IL13RA2 (interleukin 13 receptor subunit alpha 2)
- MAPK14 (mitogen-activated protein kinase 14)
- NAAA (N-acylethanolamine acid amidase)
- OLFM4 (olfactomedin 4)
- P4HA2 (prolyl 4-hydroxylase subunit alpha 2)
- PCDHB11 (protocadherin beta 11)
- PRMT2 (protein arginine methyltransferase 2)
- SDF4 (stromal cell derived factor 4)
- ZNG1A (Zn regulated GTPase metalloprotein activator 1A)
